Organism: Homo sapiens
Source: Gene Ontology annotations
Aspect: biological process
Evidence codes: IEA electronic annotation; IMP mutant phenotype; NAS non-traceable author statement; TAS traceable author statement

Genes annotated directly (14):
- AARS1 (alanyl-tRNA synthetase 1): involved in, TAS
- QARS1 (glutaminyl-tRNA synthetase 1): involved in, NAS PMID:32644155; TAS; IEA
- EEF1E1 (eukaryotic translation elongation factor 1 epsilon 1): involved in, NAS PMID:32644155
- MARS1 (methionyl-tRNA synthetase 1): involved in, NAS PMID:32644155; TAS; IEA
- DARS1 (aspartyl-tRNA synthetase 1): involved in, NAS PMID:32644155; IEA
- FARS2 (phenylalanyl-tRNA synthetase 2, mitochondrial): involved in, TAS
- GARS1 (glycyl-tRNA synthetase 1): involved in, IMP PMID:28675565; IEA
- RARS1 (arginyl-tRNA synthetase 1): involved in, NAS PMID:32644155; TAS; IEA
- KARS1 (lysyl-tRNA synthetase 1): involved in, NAS PMID:32644155; IEA
- AIMP1 (aminoacyl tRNA synthetase complex interacting multifunctional protein 1): involved in, NAS PMID:32644155
- LARS1 (leucyl-tRNA synthetase 1): involved in, NAS PMID:32644155; TAS; IEA
- EPRS1 (glutamyl-prolyl-tRNA synthetase 1): involved in, NAS PMID:32644155; TAS; IEA
- AIMP2 (aminoacyl tRNA synthetase complex interacting multifunctional protein 2): involved in, NAS PMID:32644155
- IARS1 (isoleucyl-tRNA synthetase 1): involved in, NAS PMID:32644155; TAS; IEA

Genes annotated directly: involved in, IEA (16):
- WARS1 (tryptophanyl-tRNA synthetase 1)
- SARS1 (seryl-tRNA synthetase 1)
- YARS1 (tyrosyl-tRNA synthetase 1)
- TARS3 (threonyl-tRNA synthetase 3)
- NARS2 (asparaginyl-tRNA synthetase 2, mitochondrial)
- CARS2 (cysteinyl-tRNA synthetase 2, mitochondrial)
- YARS2 (tyrosyl-tRNA synthetase 2)
- CARS1 (cysteinyl-tRNA synthetase 1)
- PARS2 (prolyl-tRNA synthetase 2, mitochondrial)
- SARS2 (seryl-tRNA synthetase 2, mitochondrial)
- DALRD3 (DALR anticodon binding domain containing 3)
- TARS1 (threonyl-tRNA synthetase 1)
- VARS2 (valyl-tRNA synthetase 2, mitochondrial)
- DARS2 (aspartyl-tRNA synthetase 2, mitochondrial)
- TARS2 (threonyl-tRNA synthetase 2, mitochondrial)
- EARS2 (glutamyl-tRNA synthetase 2, mitochondrial)

Genes annotated directly: involved in, TAS; IEA (9):
- HARS1 (histidyl-tRNA synthetase 1)
- HARS2 (histidyl-tRNA synthetase 2, mitochondrial)
- IARS2 (isoleucyl-tRNA synthetase 2, mitochondrial)
- LARS2 (leucyl-tRNA synthetase 2, mitochondrial)
- MARS2 (methionyl-tRNA synthetase 2, mitochondrial)
- NARS1 (asparaginyl-tRNA synthetase 1)
- RARS2 (arginyl-tRNA synthetase 2, mitochondrial)
- VARS1 (valyl-tRNA synthetase 1)
- WARS2 (tryptophanyl tRNA synthetase 2, mitochondrial)

Complexes and other annotated entities (1):
- Multiaminoacyl-tRNA synthetase complex: involved in, NAS PMID:32644155

Further genes annotated to more specific terms (5):
AARS2, AARSD1, FARSA, FARSB, LRRC47

GO term: tRNA aminoacylation for protein translation
The synthesis of aminoacyl tRNA by the formation of an ester bond between the 3'-hydroxyl group of the most 3' adenosine of the tRNA and the alpha carboxylic acid group of an amino acid, to be used in ribosome-mediated polypeptide synthesis.
Identifier: GO:0006418
Parent terms: is a tRNA aminoacylation; part of translation
Child terms with annotated genes: alanyl-tRNA aminoacylation (3); arginyl-tRNA aminoacylation (3); asparaginyl-tRNA aminoacylation (3); aspartyl-tRNA aminoacylation (2); cysteinyl-tRNA aminoacylation (2); glutamyl-tRNA aminoacylation (2); glutaminyl-tRNA aminoacylation (2); glycyl-tRNA aminoacylation (1); histidyl-tRNA aminoacylation (2); isoleucyl-tRNA aminoacylation (2); leucyl-tRNA aminoacylation (2); lysyl-tRNA aminoacylation (1); methionyl-tRNA aminoacylation (2); phenylalanyl-tRNA aminoacylation (4); prolyl-tRNA aminoacylation (2); seryl-tRNA aminoacylation (2); threonyl-tRNA aminoacylation (3); tryptophanyl-tRNA aminoacylation (2); tyrosyl-tRNA aminoacylation (2); valyl-tRNA aminoacylation (2); tRNA aminoacylation for mitochondrial protein translation (8)
